Organism: Gallus gallus
Source: Gene Ontology annotations
Aspect: biological process
Evidence codes: IEA electronic annotation

Genes annotated directly (3):
- CYBA (cytochrome b-245 alpha chain): involved in, IEA
- MMRN2 (multimerin 2): involved in, IEA
- EMILIN2 (elastin microfibril interfacer 2): involved in, IEA

GO term: positive regulation of defense response to bacterium
Any process that activates or increases the frequency, rate or extent of defense response to bacterium.
Identifier: GO:1900426
Synonyms: activation of defence response to bacteria; activation of defence response to bacterium; activation of defense response to bacteria; positive regulation of defence response to bacteria; positive regulation of defence response to bacterium; positive regulation of defense response to bacteria
Parent terms: is a positive regulation of response to biotic stimulus; is a positive regulation of defense response; is a positive regulation of response to external stimulus; is a regulation of defense response to bacterium
Regulates: positively regulates defense response to bacterium
